Organism: Homo sapiens
Source: Human Phenotype Ontology gene annotations

Genes with this phenotype in their diseases (1):
- AFP (alpha fetoprotein): congenital deficiency in alpha-fetoprotein (OMIM:615969)

Phenotype: Decreased circulating alpha-fetoprotein concentration
The concentration of alpha-fetoprotein in the blood circulation is below the lower limit of normal.
Identifier: HP:0045057
Synonyms: Decreased alpha-fetoprotein concentration; Decreased alpha-fetoprotein level; Decreased alpha-fetoprotein level in blood; Reduced alpha-fetoprotein concentration; Reduced alpha-fetoprotein level; Reduced alpha-fetoprotein level in blood
Parent terms: is a Abnormal circulating alpha-fetoprotein concentration
